Organism: Homo sapiens
Source: Harmonizome dataset DisGeNET Gene-Disease Associations
Set type: disease
Association: gene-disease associations curated from genetic association studies
Measurement: genetic association by data aggregation from genome-wide association and other genetic association studies

Genes (12):
APOC2, CASR, CDC73, CELA3B, CFTR, CPA1, CTRC, GPIHBP1, LPL, PRSS1, PRSS2, SPINK1

Set: Recurrent Pancreatitis
A recurrent form of pancreatitis. (Human Phenotype Ontology, HP_0100027)
Link: https://www.disgenet.org/browser/0/1/0/C4551632
